Organism: Homo sapiens
Source: Human Phenotype Ontology gene annotations

Genes with this phenotype in their diseases (4):
- GPC3 (glypican 3): Simpson-Golabi-Behmel syndrome type 1 (OMIM:312870, 4/6)
- HNRNPK (heterogeneous nuclear ribonucleoprotein K): Neurodevelopmental disorder-craniofacial dysmorphism-cardiac defect-skeletal anomalies syndrome due to a point mutation (ORPHA:453504, frequent); Neurodevelopmental disorder-craniofacial dysmorphism-cardiac defect-skeletal anomalies syndrome due to 9q21.3 microdeletion (ORPHA:352665, frequent)
- RPS6KA3 (ribosomal protein S6 kinase A3): Coffin-Lowry syndrome (ORPHA:192, occasional)
- SOX5 (SRY-box transcription factor 5): Developmental and speech delay due to SOX5 deficiency (ORPHA:313892, frequent)

Phenotype: Exaggerated median tongue furrow
Increased depth of the median tongue furrow.
Identifier: HP:0002711
Synonyms: Deep central lingual furrow; Deep central lingual groove; Deep central tongue furrow; Deep central tongue groove; Deep median lingual furrow; Deep median lingual groove
Parent terms: is a Furrowed tongue
